Organism: Rattus norvegicus
Source: Gene Ontology annotations
Aspect: biological process
Evidence codes: IEA electronic annotation; ISO sequence orthology; ISS sequence or structural similarity

Genes annotated directly (1):
- Rala (RAS like proto-oncogene A): involved in, ISS; IEA; ISO

Further genes annotated to more specific terms (4):
- Lat (linker for activation of T cells)
- Dock2 (dedicator of cytokinesis 2)
- Naxe (NAD(P)HX epimerase)
- Ptprc (protein tyrosine phosphatase, receptor type, C)

GO term: membrane raft localization
Any process in which membrane rafts are transported to, or maintained in, a specific location. Membrane rafts are small (10-200 nm), heterogeneous, highly dynamic, sterol- and sphingolipid-enriched membrane domains that compartmentalize cellular processes.
Identifier: GO:0051665
Synonyms: establishment and maintenance of membrane raft localization; lipid raft localization; membrane raft localisation
Parent terms: is a localization within membrane
Child terms with annotated genes: membrane raft distribution (4); plasma membrane raft localization (1)
